MFE296_ENDOMETRIUM
Homo sapiens, Harmonizome dataset CCLE Cell Line Proteomics

Endometrial Carcinoma cell line (Cancer Cell Line Encyclopedia)

Link: https://depmap.org/portal/cell_line/MFE296_ENDOMETRIUM
Set type: cell line
Association: gene-cell line associations by differential expression of genes across cell lines
Measurement: protein expression by mass spectrometry

Genes (326):
NDUFB4 CHPF2 IFT22 ARHGEF10L INPP4B SDHAF3 ATP13A2 CALML3 JAK1 SETD7 CAMK2B TIMM10B RUNDC1 RAB8B TAX1BP3 IFI16 SLC44A1 C1S COL12A1 RBL1 DCDC1 STK17A TMCC3 ABRAXAS2 PIK3C2B
AKR1D1 IMPA1 CEBPG SAMD9 CUX1 KMT2B SUGCT ESCO2 SLC25A22 SASH1 GALNT6 PCYT1A ALKBH3 FHIP2A POLR3C COL7A1 PGM2L1 ICAM1 SLC12A2 AGAP1 KLC1 DUS1L APOL1 EIF2AK2 FSCN1
ZPR1 ILK EMG1 NR2F1 JMJD7 XYLB VAV1 CELF1 CYB5B HLA-C PRPF40B ARMCX1 PPP1R7 MDM2 TM7SF3 PIK3AP1 TRIO PTPN11 GMPPB SLC38A5 LIN9 KIF14 DECR1 ZNF516 RBMXL1
IRF2BP2 DNAJC6 PIGG ELMO3 NPLOC4 SRPX MBNL2 TACC1 RIC1 PRUNE1 JADE3 RGS3 ABR LIMCH1 PDE6D EXOC4 MRPL58 MAD1L1 ARRDC1 SERGEF SOD1 EHD2 SBF2 PRAG1 USP15
TBC1D2 ATP2B4 PICALM CHCHD7 C9orf40 AP4E1 GPD2 FIBP ATP2C1 TBC1D22B IK MCM8 PYM1 WDR24 RBAK COBL SLC16A7 RFC3 UVSSA KAT5 CNP FCGRT CDH4 PHRF1 CNPY3
CENPO MGST1 ICMT YWHAG CCDC9B MREG TOR1AIP2 DDB2 THBS3 NFKBIA SAMM50 ATAD5 ARIH2 DDX12P RBM28 H3-3A CARMIL2 NUP37 DYNC1LI1 VPS8 ECE2 BAG1 SHMT1 CENPB ABCB8
ATP1B3 CARM1 NFATC4 TRIM24 LLPH RHOA TFG ADCY6 RABGAP1 FZD2 ZC3HC1 SPCS2 UGDH ARHGAP25 BLVRB MYH7B PRPF19 ARHGAP30 RAVER1 MTMR2 DHX29 POLR2F PRG2 FBXO3 PKP2
SUB1 KRT4 TOP1 CD99L2 HEATR1 ATP6V0D1 WNK2 UBE2D2 STON1 DPF3 DNAJB6 ACTBL2 SLC7A5 DDB1 ARMH3 COPS4 PELP1 DHFR2 ALMS1 HMGXB3 CARMIL1 UQCRC1 PA2G4 SPCS1 ZNF597
PPP3CA SNRNP35 USP25 MATN2 SLC50A1 DAPK1 DPP3 EVL UTP23 SLC9A1 ACSL6 GOSR2 RASEF PPP1CC CUL4B POLG2 SLC7A1 SPATS2L RSPRY1 RHBDD1 RAPGEF6 MRPL30 TSPO PHIP CLDN1
ANAPC4 TUBA4A AK1 TSPAN1 DHX16 VEZT SOX5 TNRC6C DNAJB2 VILL MGAT5 DYNC2I2 SLC30A6 CCDC90B NOL7 STK36 PUM2 SAAL1 TMEM141 EIF2S3 PLEC FKBP8 FASN SLC25A3 TREX1
CARD10 SNX19 LACTB CPSF6 ME2 MRPS34 EVPL SLC52A1 VAPB RPS18 UBIAD1 CAMKMT HSPB8 RANBP3 THOC5 VGLL1 HSPA1A PSMD9 AP2A1 SIVA1 HCLS1 RPP30 NDUFS4 DDX39B ZFYVE16
ATG7 SHANK2 LRCH2 SDAD1 RHOD SNRPF GPR108 RAB2A ERCC4 MAZ CCDC22 CRYL1 LSM14B TCF12 RPL10A OMA1 GTF2F2 ANXA1 MYO5A NQO1 RCN2 MRPS21 POSTN SPIN4 MTSS2
KRT13 NRAS BSPRY SLC27A1 TMEM63B SERINC5 MAP2K2 RBM22 WDR6 ARHGAP21 DHRSX COX16 MAP4K4 TMEM67 METTL9 CTDSPL ACTR6 VWA5A NME6 PAGR1 COTL1 MAGED2 NRG1 ITPKA LGALS9
USP40
